Phenotype: regulation of phagosome maturation
Species: Danio rerio
Database: ZFIN single-gene phenotypes, by affected structure or process
Description: Any process that modulates the frequency, rate or extent of phagosome maturation.
Identifier: GO:1905162
Parent terms: is a regulation of organelle organization
Regulates: regulates phagosome maturation
Aspect: biological process

Genes whose perturbation gives this phenotype (2):
- myo5b (myosin VB): (increased occurrence) myo5b<tt221/tt221> ZDB-PUB-210928-19; (increased occurrence) myo5b<t30834/t30834> ZDB-PUB-210928-19; (increased occurrence) myo5b<t30835/t30835> ZDB-PUB-210928-19
- rhs: (increased occurrence) rhs<t30505/t30505> ZDB-PUB-210928-19
